Compound: GMC 1-165
Species: Homo sapiens
Database: Probes & Drugs

Targets (8):
- ADRA1A (adrenoceptor alpha 1A): biochemical pActivity 6.58
- ADRA1B (adrenoceptor alpha 1B): biochemical pActivity 6.58
- ADRA1D (adrenoceptor alpha 1D): biochemical pActivity 6.58
- CHRM1 (cholinergic receptor muscarinic 1): cellular pActivity 7.43
- DRD1 (dopamine receptor D1): biochemical pActivity 6.26
- DRD2 (dopamine receptor D2): biochemical pActivity 5.89
- HTR2A (5-hydroxytryptamine receptor 2A): biochemical pActivity 7.46
- HTR2C (5-hydroxytryptamine receptor 2C): biochemical pActivity 7.09
